PMC10854888__F1
Homo sapiens, Harmonizome dataset PFOCR Pathway Figure Associations 2024

HSP in biochemical functions of cells (Pathway Figure Optical Character Recognition, )

Study: PMC10854888
Link: https://pfocr.wikipathways.org/figures/PMC10854888__F1.html
Set type: pathway
Association: protein-pathway associations extracted from figures in published literature
Measurement: association by literature curation

Genes (8):
ATG13, ATG14, BAD, BAX, BID, C2, C3, TLR4
